Organism: Escherichia coli K-12
Source: Gene Ontology annotations
Aspect: biological process
Evidence codes: IBA biological aspect of ancestor; IDA direct assay

Genes annotated directly (1):
- rraA (ribonuclease E inhibitor protein A): acts upstream of or within, IDA PMID:13678585 | involved in, IBA

Further genes annotated to more specific terms (3):
nudC deaD csrA

GO term: negative regulation of RNA catabolic process
Any process that stops, prevents or reduces the frequency, rate or extent of RNA catabolic process.
Identifier: GO:1902369
Synonyms: down regulation of RNA breakdown; down regulation of RNA catabolic process; down regulation of RNA catabolism; down regulation of RNA degradation; down-regulation of RNA breakdown; down-regulation of RNA catabolic process
Parent terms: is a negative regulation of catabolic process; is a negative regulation of RNA metabolic process
Regulates: negatively regulates RNA catabolic process
Child terms with annotated genes: RNA stabilization (3); negative regulation of mRNA catabolic process (3)
